Organism: Mus musculus
Source: Gene Ontology annotations
Aspect: molecular function
Evidence codes: ISO sequence orthology

Genes annotated directly (1):
- Slc25a20 (solute carrier family 25 (mitochondrial carnitine/acylcarnitine translocase), member 20): enables, ISO

GO term: carnitine:O-acyl-L-carnitine antiporter activity
Catalysis of the reaction: carnitine (mitochondrial) + O-acyl-L-carnitine (cytoplasm) = carnitine (cytoplasm) + O-acyl-L-carnitine (mitochondrial).
Identifier: GO:0005476
Synonyms: carnitine/acyl carnitine carrier activity; carnitine:acyl carnitine carrier activity; fatty acyl carnitine carrier
Parent terms: is a carnitine transmembrane transporter activity; is a O-acyl-L-carnitine transmembrane transporter activity; is a antiporter activity
